Organism: Mus musculus (genes given as human orthologs)
Source: ChEA3, literature ChIP-seq library
Content: genes bound by the factor in one published ChIP-seq study

Putative targets (1588):
KCTD14, FAM20A, ZPBP2, AKAP1, SERPINE2, BRWD3, INCENP, IL36R, PEBP4, AXIN1, PPP2R5B, TERT, CD69, PPP1R2, HACD2, VARS1, CCDC57, DUS1L, TOP3B, EMILIN2, PRELID1, IFFO1, CDC37L1, ENTPD7, CHST1,
VTI1B, RAB3C, FAP, PICK1, GALNT16, NLK, SDCBP, UGT1A5, CDK5RAP3, NCLN, KPNA1, TEAD3, CMTM7, IL4, PTPRS, CSNK1G2, HMOX2, TMEM198, CEL, SHC2, PPL, B3GALNT2, TFEB, EIF4G3, SLC16A12,
PDLIM1, ST6GAL1, CPZ, PEX1, INTS6, RUSC2, GAA, EEPD1, PIP5K1C, PEX13, PRODH, ARHGEF11, GLE1, CPNE3, PDE9A, DSG3, PLCXD2, NEFH, CRYGC, LSM14A, BMP8A, NIPSNAP3B, ERAL1, GLTPD2, KCNS1,
WRAP53, NUDT13, IL36G, KRI1, FLCN, SLC60A1, GP1BA, HOXB7, NGB, PYY, ARHGAP23, NOVA2, C1QL4, NOTUM, LIFR, CCDC83, LPAR6, HSPA13, PTGDR, DNAJC17, ANGPTL4, TUBB4B, TOPBP1, EPHA8, VPS72,
CLEC10A, TLE6, UBE2V2, LRRC55, THTPA, POLQ, ZKSCAN5, ALOX12B, MTSS1, PTRH2, MYOM3, TMCC2, INO80B, KDM5B, EIF2B5, CD40, DDO, TRMU, SLX4, TBC1D2B, CREB3, LRRC32, SYDE2, MRPS35, GKN2,
ZNF106, SDHA, C1QTNF6, WDR5B, ZNF638, UQCRB, SDF2, MRPS17, TTC9C, PAQR4, NUP50, ULK3, H4C14, SEC14L3, DIP2C, TBC1D10A, BAAT, HIP1R, DYNLT2B, CCDC121, GNB2, MED15, ZC3HC1, MTFMT, E2F2,
CASTOR1, RAB6B, KNG1, ANKDD1B, PDIA5, TGFA, HOXA11, SNX15, SLC39A1, CD320, TBC1D23, PCNP, SLC25A10, ARFGAP1, ASPNAT, NOG, CCDC43, NTAQ1, RTCA, KBTBD4, RND1, EVPL, HSPB9, RPP25, ZHX3,
CFL1, PRF1, NR2C1, DHDDS, TM9SF2, CCL1, PAPLN, CAVIN1, TTLL12, RANBP1, PROP1, NLRX1, ESS2, KRT27, PCDHB17P, POLR2G, CIMAP1B, ZYG11A, CH25H, NOS1AP, RAC1, ZBTB8A, PDP2, ODAD4, OAZ2,
SLC26A4, TNFAIP1, HIC1, ROGDI, NUDT16L1, ERCC4, SLC66A2, WDFY1, GCSAM, VWCE, PTPN13, HAGHL, FAM193A, PAK6, ASIC4, SUV39H1, KIF5B, TMEM223, TNK2, SERTAD2, BTRC, CANX, CRABP2, BTN2A2, ZMYM1,
MCRS1, CDC14B, KCTD5, ABCA9, ZSCAN10, TMED9, SCAF4, SLC9D1, MARCKSL1, SNORD22, RAPGEF4, HNRNPA2B1, PUF60, CCDC117, TSPAN8, PPP1R27, SLC47A1, ACTN2, PACSIN1, SFSWAP, CS, FAM169BP, ABCB4, B3GAT3, KMT5B,
MAMDC4, KIFC1, EGR2, HHATL, TRAM1, LEPROTL1, ONECUT3, MRPL4, EXOSC4, RIMBP3, POLA2, PSMC3IP, RFK, CHI3L1, MIF4GD, FAM161A, WHR1, TGFB3, RBFOX1, RNASEH2C, APP, GJA3, SLC43A1, MIR135B, ZBTB4,
NAPRT, FANCG, DNAJB7, PFN3, KDM4B, BAG2, HCRT, TMEM209, RNFT2, CHRM3, DLGAP1, AMD1P2, CYP11B1, RNF208, SNORD1C, RSPH9, KLHL5, LARP4B, HSD17B2, VCL, SLC1A6, RAB43, PSEN1, RPL27, ESD,
SEMA6B, LMAN2L, ADCY10, TRIM8, PITPNC1, RALY, VAMP2, KLF6, CFB, PHF19, UTS2, ZCCHC8, RBM25, MSL1, HCAR1, TBC1D8, SRPK1, NCOA5, PKN3, HECW2, INO80, DENND10, MASP1, PRSS21, MDFIC,
CLTC, CARTPT, TADA2A, TFB2M, VRK3, PID1, TSNAX, CREB3L3, MMAB, SESN1, LONP1, HAT1, RPS6KB1, ATF4, HPCAL1, UPK3B, NDUFA13, MAPK7, REM2, RCOR2, RPL24, CDC25B, PPDPF, AGFG1, NR2F6,
THUMPD1, BAZ2A, TRMT10C, SNHG3, CHMP4C, TNS4, DPY30, TUBB2B, INA, DYNLT5, LRRC8A, QSER1, HSPA2, SOCS1, GEM, MAT2A, NDE1, BBS10, BUB1, CSNK1G1, ADAMTS12, MALT1, FHAD1, ADGRF2P, COX7C,
NPFFR1, RNF14, TRAM2, NIF3L1, DGCR2, BIRC5, TMEM50A, NRM, NDUFA6, LRRC9, FBF1, SH2B3, AARSD1, GOLGA3, CAPZA2, HIGD2A, TMEM183A, SNRPF, ERLIN1, AUP1, GDF6, SYT4, RARG, IKBKE, SPOCD1,
CHST5, SNORD55, USP37, MED27, PRKACA, SCML2, HAVCR1, SLC25A41, HSD11B1, TIFAB, YARS2, TSPAN1, MLH3, EHHADH, KAT8, SORCS2, PIGO, GUCY2GP, ACKR3, GPS2, SAP30L, LRRCC1, MOB4, IFNE, SMARCC2,
MYL6B, FAM168B, GBP6, TRMT112, PRR19, MSLNL, LGMN, LPO, DAB2IP, VNN1, H4C12, NPHP4, MORC3, THPO, TAFA1, CLSTN3, SACK1C, STARD4, FYTTD1, CLPS, HMGCR, F2R, FBXO3, DTNB, GOSR2,
ZMYM6, SNORD82, SLC16A5, OLIG1, XTBD1, GTPBP4, TAF6L, HLF, BRD4, SREBF1, DPP9, GFPT2, ZBTB7B, THAP7, EIF4ENIF1, DNMT3A, AEBP1, SSTR2, PUS1, CBR3, AMBN, WNK4, VCP, TBPL1, MGRN1,
SVIL, PCDHGB4, FAM43B, PTGS1, NHEJ1, ITGA7, HBP1, DRC5, INCA1, TNRC6A, MRPL22, MAST3, MCM7, SLC25A27, EPHA2, RHOBTB2, RUMY1, NDUFA11, YPEL2, IMPDH1, KLRD1, CCNYL1, PARP14, SSBP1, ABCB6,
KRT7, CLDN12, GABPA, TFG, NEUROD2, CCDC136, SETDB1, ODAD3, GABRB1, ZDHHC21, ENTPD1, EFNB2, FLII, CCDC162P, IGFBP2, RAB20, VPREB3, LCN6, CHMP1A, ACY3, OSBPL11, MLX, KLHL24, DDX5, TJP3,
FLAD1, EFHD2, CABP2, TERB1, MELTF, FBXO47, TMEM102, DNAJA3, DPF2, DIO3OS, CAMLG, LGALS3BP, PTPRR, NCAM2, SPIC, ALG3, NECAB1, MORN5, MALAT1, ENTPD8, RPF1, ELFN2, SNORD38A, LDAF1, TMEM237,
PCDHGA5, GSTO1, PLEKHG2, ACAD9, OTUB1, ASB18, RRN3, PHLDB2, TSPAN10, H2BC6, GARIN1A, GPR63, MDC1, MAST2, CPPED1, SORT1, USP39, USH1G, PLXNB1, IGFBP6, TRIM9, ECHDC1, ADAMTS1, RANGAP1, ALG6,
OLFML2A, TCF7, BRD3, NUBP1, ALYREF, ATP6V0C, ZKSCAN2, SLC25A17, NKX3-1, ZGLP1, SLC43A3, KCTD11, MIP, NAGPA, TLR9, SLF2, TMEM191C, RABAC1, UBE3D, FZD2, PITPNA, HES1, PDXP, PCSK1, MUC15,
ACO2, GOLPH3L, ASXL2, NAP1L1, MAP1LC3A, SRP9, MYBBP1A, CINP, GMCL1, COL8A2, CPN2, STOX1, CDK15, SHISA7, AP1G2, PHOSPHO1, TAF7, COX10, PHF21A, CWC25, DNAAF19, DNAJC5, ZFYVE16, HSD17B1, RBMS1,
ZNF250, TDH, TREH, ADCY9, RPS10, BCAR3, ATP10A, GABARAP, H1-2, OLIG2, TLR5, PTBP1, MUL1, TRIP11, GALNTL5, MTX3, SEC14L4, SEC63, TNFRSF13B, RFX5, DDX56, TLK1, MVK, MIR208B, PLXDC1,
TNXB, CAPN1, CDC5L, HSPH1, RBM15B, HNRNPH3, KLHL42, PHF3, SLC39A8, MDM2, PTP4A2, EGLN3, DNAJC21, MIR335, NEURL4, PRKAG1, KIFAP3, ACOT11, DUSP14, CLPB, MCCC2, PCDHGA10, USP7, BMP3, SPNS2,
SLIT2, DISP2, EFHC1, CCT4, UHMK1, RPL31, GFOD1, ATP6V1B2, WBP2NL, RXFP2, CCM2, RBP3, KCTD3, PNLIPRP1, SRP68, ENGASE, GEMIN6, ARAP3, PCDH1, B3GALT1, TLR6, RCSD1, LRP10, PAN2, PELP1,
PARK7, HFE, ZNHIT2, ACBD3, TARBP2, GRB10, C2CD2L, PSMD9, SGPP1, NXPE3, HOXA6, PPIB, GNB1, PYM1, KCNG1, GLRA1, IL12B, GP5, HNRNPA0, DNMBP, RYK, SNAI2, NYX, UBE2S, ATG16L1,
SERINC3, CPM, PRSS3P1, FAM135A, GLRX, SLC45A4, S100A5, FADS1, IKZF4, ADGRE4P, MIR128-2, CEBPA, CFLAR, CNTFR, ABCA6, TECPR2, TLE2, CROCC, FBXL14, DIABLO, PITRM1, GPR34, NMRK2, CHIT1, MYBPHL,
POLR3A, SAC3D1, PLD5, SLC4A8, HVCN1, RNF168, ANKRD9, SYT2, SHBG, ADHFE1, ARID1B, PARVG, KLHL6, TULP1, RRAD, STYXL1, MYH6, MBIP, TRNP1, CCDC134, MRPL11, MIXL1, IL23A, ICOSLG, PMS1,
LRFN3, IFT57, ASPA, PRPF40B, PACSIN2, SH3BP4, NDUFS7, FSCN2, EGR1, RBL1, TTLL3, RNF215, DDI2, SH3TC2, RXFP1, DDC, ALKBH5, GDF3, FGF20, YIPF1, CALHM1, NR1D1, ANKRD36, LHFPL6, ETV5,
CD300LG, PYGO1, GIT1, TNFAIP2, N4BP2, BAHD1, SMPD4, CYB5D2, IL1B, HTRA4, EMX1, CERKL, H4C3, PDE8A, EIF4B, SET, TNFRSF10B, AGL, CUX1, SMU1, ARG2, HOXA10, NOLC1, SEMA3G, BNIP1,
MCM9, PRKAB1, MED19, CSAD, SIX5, VASN, PRDM16, ITGB3, ANKRD39, ZFHX4, NEUROG1, TSPYL4, KDM2B, ST8SIA2, SNX9, MOK, LY86, SEMA7A, KMT5A, SRPRA, XKR5, ADAM18, GTF2E1, KCMF1, TOMM70,
AARS1, RNF112, SOX30, KRT19, TRAF2, LSM2, NPAS1, DCAF1, RETREG2, SH3GLB2, PTPRA, WHRN, TLCD3B, LRPPRC, THEMIS, IGF2BP3, RFNG, GALNT2, CCT5, NDN, LAT2, CTSF, PSD2, DCTN1, BOP1,
DIPK1C, ICA1L, DGUOK, RTP4, LBP, RWDD2A, PLEKHH1, TBX21, P3H3, LMBRD1, NSUN3, RAB18, EXTL2, PDZD8, PROS1, SEC14L5, FBXO22, HTR2B, TXNRD2, COX19, DCAKD, GSK3B, USP14, FAM50A, MIR802,
SLC36A2, GTF2H4, PLA1A, ARMC10, SLC25A20, PIF1, CNPY3, CDH17, PRG3, PHGR1, RALB, NR1I2, FBXL6, NCOA3, ASPSCR1, NPB, KCNH4, MIR370, SPATS1, EIF3C, P4HB, GAR1, TMEM79, TM9SF3, VEGFA,
OPTN, MIR15A, ZBTB40, SLC38A10, CMTM5, HDAC7, SIRT7, CCDC107, TRAF4, PCDHGA8, RHOD, SPACA3, CYB561D1, SEC16A, SLC43A2, MYF6, RPL37A, CYP2G1P, CORO1B, STK11IP, SLC67A2, PER3, NPY5R, DLGAP4, CSF3,
NEK9, G6PC3, RASGEF1C, XKR9, TET1, ATP1B2, AMH, LY6H, C1D, CHAF1B, MAMDC2, PLK3, NT5M, YTHDF1, ERCC5, CCNQP1, RASSF3, RXFP4, BRPF3, XRCC1, KCNJ4, DNAJC27, BSN, CHTF18, CDR2L,
TRIP6, IGFALS, SENP2, GRIN2A, PLA2G2C, NECTIN3, DYNC2LI1, DERL3, CHRNE, DVL1, SORBS2, MYH4, SPINK7, DEPDC5, POLD4, BTN1A1, PPARD, TMEM106A, DAP, DDHD1, SLC35F5, UBL4B, H2BC14, TNFSF9, SNAPC4,
CAPN15, SRCIN1, PDE6G, CTNNA3, DDX41, VPS8, PTPN20, FZD8, DLG1, ARMC1, ZCCHC17, GARIN3, MINDY2, TKT, OSGIN2, FOXL1, ETV4, ICAM2, MIDN, FARP1, CDK9, RNF130, STAU1, PGBD1, PLAGL1,
DPP7, SOX18, SPATA2, PLSCR1, ESCO1, BCCIP, SLC26A6, GGH, FBXO36, PLA2G4E, MAPDA, GSTA4, SLC10A2, NANOS2, HTT, NOP2, ZP2, CYFIP2, SYT12, CXCR5, SYT1, FBXW5, TECTB, CARHSP1, EPX,
RAC2, HSPBAP1, IFNL2, CORO7, HNRNPM, SNAP29, RNF157, DAZAP2, ASB13, B4GALNT2, GNB1L, RASGRP2, CASKIN1, PAX7, QPRT, USP10, PA2G4, MDH1, STK11, EIF3L, PTMA, REP15, MTMR4, HRG, RXRB,
MTHFSD, CDKAL1, KCNB1, SNN, ZXDC, DIPK1B, G6PC1, GOLPH3, G2E3, TACO1, PNKD, CCL4, SLC22A8, NSRP1, HEXIM1, VIL1, C2, KCNJ12, LEFTY2, ARRB2, EP300, KLHDC8A, HIRA, FANCD2, DDR1,
FASN, CD2AP, ATP6V1A, ARPC2, REV1, PTPRN2, AMDHD2, UQCRC2, CCT8L1P, REEP6, SEH1L, SEC13, PLA2G3, SCARA5, CCDC142, CYTH4, MSLN, MRPL12, VPS41, UNC119, TSPAN15, TMEM92, MEN1, APOBR, MIR377,
PSMA5, TIMELESS, INPP4B, LMBRD2, PRKDC, CIAO1, DNPEP, HDHD5, ORC3, DMRTB1, HIGD1B, ALB, PGAP6, CCDC50, FLYWCH2, LRRC39, EFHC2, SNORD19, DEUP1, GBX1, ATP6V0A1, NR5A2, FGF7, GPR62, TMEM229B,
MTMR11, PRRG4, CCDC47, ASTL, YPEL1, SLC25A19, SYNC, NCF1, BUD31, GOLGA5, HAND1, STAT6, TBC1D16, SH3PXD2A, TPSG1, ANKS3, LMTK1, MRPS12, GDI2, IL7, RAB10, TRAP1, FBLN1, ADPRHL1, IQGAP2,
ALDOB, HNRNPU, ARL8B, IGF2R, POU5F2, MIR21, FAM43A, SLC26A2, PSMD12, MICU1, DDX17, GAS5, GPX6, NRBP2, CRYGD, HEXD, PRR13, MMP2, CD3E, MUS81, HTR3A, ZDHHC19, SENP7, MTPAP, CCDC62,
S100A10, TMEM25, SLC2A4, TNFSF15, ACAP2, HRH1, CCL3, MIR499A, SQSTM1, DGAT1, FDFT1, AGPS, AGO1, POLDIP2, KAT2A, TRA2B, FAM13B, RNF145, RRBP1, CCDC78, MAPK15, MIR215, HPSE2, SMAD7, SPSB2,
GNA15, GOLIM4, RPS27L, MCHR1, CD274, SMN1, TMC4, DDX50, SCRT1, NEMP1, TMUB2, RASA3, FKBP2, H3C10, RAB3D, ALOXE3, MYLK2, AAAS, TRAF7, UST, DDX52, CCDC152, DTX3L, CHRNA1, SDHAF1,
NSMAF, RFC1, DCBLD2, DLK2, VMA12, UBE2O, CCN2, UBE2L6, GPHRB, APH1B, WNT1, PEMT, LAMB3, WIPF2, ANKRD45, FAM131A, CIDEB, FBXL17, UBN2, RPL22L1, DAZAP1, PRSS37, CASC3, TUT4, SH3D19,
NTAN1, ZDHHC3, PROX1, TUBG1, IRF6, GTSF1, SNHG11, SPOCK1, FASTKD4, ING1, ACOT13, EIF2B4, CDC6, ETNK2, RBM39, KDELR3, KCNJ8, OTOR, NDC80, KLF16, POLM, YY1, ACHE, UBE2C, L1TD1,
OMA1, ZBTB39, GSTT1, SCUBE1, PLCB2, LRCH3, ZC3H12C, SERTAD3, CAPN2, ARMC9, TMCC3, GPR87, CASS4, CYP51A1, RBMS2, PKP2, UBE2G2, GATA5, OTUD7B, POLR1C, MIB1, CDC42BPA, EFTUD2, PGS1, RRAGB,
SKIL, SLC25A46, CDC14A, RAB11FIP3, DEPDC7, USP44, NCCRP1, U2AF2, NT5C, IRS2, PRELP, CENPO, LY6E, DNAJC22, GALR3, DDOST, PDCD11, ZIC2, AIFM3, FZD5, RAB44, MGAT4B, ZBP1, NAA60, SLC24A2,
SMAD3, ZFP41, MAP2K2, STK16, PRPF3, COLEC12, PABPC4, TACR2, DYRK1B, VAV2, PANX2, CNGA3, NDUFV3, NAA25, SYVN1, FAM47E, MRPL51, LZTR1, ADAMTSL5, CD8B, MIR375, LRRC58, DLX3, PLXNC1, TTC8,
LRRC24, PLSCR3, TUBB4A, SPINT4, RCE1, ABHD4, TRIB1, MXD3, DNAJA4, CHRNA5, GSTP1, F10, OSM, L2HGDH, SETD7, MIR24-2, ZDHHC23, BLTP3B, LMOD3, CHRM1, PEX11B, KCTD17, UBL7, TCF3, SLC38A3,
PRSS27, WIZ, CCR10, MED8, GGT5, SULF2, CPQ, FAM171A2, GREB1, CLDN5, HLTF, NUP107, LBX1, AURKAIP1, FGFR2, TMIE, STIMATE, CBLIF, TICAM2, IRS1, GSK3A, MYH10, PHF12, CDKL3, PPEF2,
DLX4, FKBP5, FSD1, ATXN7L3, FOS, PNMA1, YDJC, PCYT1A, SUPT5H, NRIP1, UCMA, APC2, ST3GAL6, BHLHE40, PCYOX1, CEBPD, PAF1, MPC2, GSPT1, PCOLCE, SLFN5, CNRIP1, TEC, AGO3, RSL1D1,
PSMD8, SLC25A39, BTG1, PTCRA, SPINK4, ITGA3, STAM2, RIT1, ARL4D, SUSD3, TOR1B, MIR126, ODC1, SDC1, MED24, PACC1, TMEM186, PRPS1L1, CHKA, GARNL3, MIR214, RNPS1, ACSM4, TMOD4, SLC25A11,
ZMIZ2, TNK1, AARS2, CHD4, ZDHHC14, ONECUT1, CCDC40, SRSF3, EIF4E2, UBE2J1, TIMM22, SNORD23, WNT2B, FBLIM1, GPR176, FOXD1, IFIT1, TRPC4AP, R3HCC1, JSRP1, PARP12, NAA50, PWWP2A, NMUR1, ADAMTS18,
PHACTR4, DVL3, RECQL4, LTK, PLEKHM3, CSHL1, PHLDB3, PLEKHJ1, EMC8, GNG2, USP25, GDF7, PTGER4, TNFSF14, MAP3K3, RNASEK, NUDT8, ANKRD24, PES1, MYO1C, HS1BP3, C3AR1, AK1, MC1R, PPP1R3E,
TTLL5, RHBDF2, DCAF6, SLC25A51, SPEG, PGC, UBXN7, MX2, TMEM81, CYP27A1, UNC13D, ZSCAN12, MAP4K1, SNHG1, CHMP2B, UTP6, SMYD5, GLDC, VSTM2L, DNM1L, MTFR2, ABCG4, SEZ6, IFFO2, NBR1,
CHMP7, GIPC3, INSYN2B, TRAFD1, VAC14, SOX12, SLC44A4, EXOC7, C1QA, VPS37B, CACNA1D, POLI, CLN5, CUL2, NUP85, SOAT2, SYNPO, MIR331, CDHR2, LTB, NGDN, AMT, COQ8A, GSTA3, PRSS38,
SNRPA, MYADML2, SNORD11, ZC3H7A, LAG3, TMEM70, ZEB1, KMT2B, WNT6, ORMDL3, TXNIP, CLEC16A, LYN

Experiment (factor, PMID, method, cell type, species): RARA 24833708 CHIPSEQ LIVER MOUSE
